Organism: Arabidopsis thaliana
Source: Gene Ontology annotations
Aspect: biological process
Evidence codes: IEA electronic annotation

Genes annotated directly (3):
- ADK1: involved in, IEA
- ADK2 (adenosine kinase 2): involved in, IEA
- HGPT (Hypoxanthine-guanine phosphoribosyltransferase): involved in, IEA

GO term: purine ribonucleoside salvage
Any process which produces a purine nucleoside from derivatives of it, without de novo synthesis.
Identifier: GO:0006166
Parent terms: is a purine-containing compound salvage; is a nucleoside salvage; is a purine ribonucleoside biosynthetic process
Child terms with annotated genes: adenosine salvage (2)
